Organism: Homo sapiens
Source: DisGeNET, all sources
Class: Finding

Score 0.1 to 0.3 (64):
ABCA3, JAG1, ALDH7A1, BRAF, CAMK2B, CAPN1, RUNX2, CHRNG, COL2A1, FBN1, GJB2, GNAS, H3-3A, ITGA3, LAMB2, KMT2A, MTM1, MT-TT, MYBPC1, MYH3, NPHS1, PLAGL1, PLEC, ALDH18A1, RYR1,
SFTPB, SFTPC, SNRPB, SOX9, SRP54, ABCC8, NKX2-1, TTN, KAT6A, LZTR1, COLQ, OFD1, CNTNAP1, CDK13, DPM2, PIGQ, TRIP11, TRIP4, EFTUD2, CUL7, ZMPSTE24, AFG3L2, SLC27A4, ASCC1, SBDS,
MAGEL2, ZC4H2, ALG1, HYMAI, NSD1, RSPH3, TRAF7, TUBB6, CFAP300, UBE3B, TBCK, DNAJC21, DNAAF6, TTN-AS1

Disease: Neonatal respiratory distress
UMLS: C4281993
